# T-tubule organization

Organism: Macaca mulatta
Source: Gene Ontology annotations
Aspect: biological process
Evidence codes: IBA biological aspect of ancestor; IEA electronic annotation

A process that is carried out at the cellular level that results in the assembly, arrangement of constituent parts, or disassembly of the T-tubule. A T-tubule is an invagination of the plasma membrane of a muscle cell that extends inward from the cell surface around each myofibril.

Genes annotated directly (3):
- BIN1 (bridging integrator 1): involved in, IEA
- DYSF (dysferlin): involved in, IBA
- MYOF (myoferlin): involved in, IBA

Identifier: GO:0033292
Synonyms: T-tubule organisation; transverse tubule organization
Parent terms: is a membrane organization; part of plasma membrane organization; part of muscle cell development
